Organism: Rattus norvegicus
Source: Alliance of Genome Resources disease annotations
Evidence codes: IEA electronic annotation

Associated genes (1):
- Bag3 (BAG cochaperone 3): implicated via orthology, IEA based on BAG3 (Hsa), Bag3 (Mmu)

Disease: dilated cardiomyopathy 1HH
A dilated cardiomyopathy that has material basis in mutation in the BAG3 gene on chromosome 10q26.11.
Identifier: DOID:0110448
Synonyms: CMD1HH
Parent terms: is a autosomal dominant disease; is a dilated cardiomyopathy
